# chenodeoxycholate 7-alpha-dehydrogenase (NAD+) activity

Organism: Mus musculus
Source: Gene Ontology annotations
Aspect: molecular function
Evidence codes: IEA electronic annotation; ISO sequence orthology; ISS sequence or structural similarity

Catalysis of the reaction: chenodeoxycholate + NAD+ = 7-oxolithocholate + H+ + NADH.

Genes annotated directly (1):
- Hsd17b10 (hydroxysteroid (17-beta) dehydrogenase 10): enables, ISS; IEA; ISO

Identifier: GO:0106281
Parent terms: is a steroid dehydrogenase activity, acting on the CH-OH group of donors, NAD or NADP as acceptor
